Organism: Homo sapiens
Source: ChEA3 tissue library, hematopoietic
Content: genes co-expressed with the factor in samples of this tissue

Co-expressed genes (300):
CTC-503J8.2, NMD3P1, SNRPCP16, EVX2, WWC2, AC010153.3, HSPD1P16, IGHVII-51-2, OR7E86P, MTCYBP2, NDUFA8P1, AGA, AC024937.4, CTB-179I1.1, RPS15AP6, AC024937.6, UGT2B26P, RP11-340I6.4, RP11-212D19.4, RP11-10F11.2, AK3P3, VPS26AP1, F2RL1, TSEN15, RP11-665C16.8,
BRSK2, CTD-2089O24.2, ZBTB49, CTD-2285G11.1, TRPM6, OR7E122P, H2BW2, NFXL1, OR7E129P, COBL, VSTM5, GPR75-ASB3, H2AZP3, ATP6V1H, NUDT16L1, YIPF5, RTL4, RP11-141C7.3, RPS20P22, ZC3H10, OR1J1, LGSN, ASB2, HMGN2P8, PCDHGB5,
RP11-379J13.1, DEFB123, AC000111.4, RP11-268P4.2, TUBA5P, RP11-515C16.7, PPOX, OR7E128P, RPL32P29, MPC1L, HNRNPA1P37, CAPN13, RNF138P1, ATOH7, H1-12P, RP11-548K12.5, PTGES3P3, FANCF, RP11-157L3.6, RP4-736I12.1, PM20D1, OR10AG1, FRG2FP, ZNF729, CTD-3035D6.1,
AC073135.3, PRKD2, PUS10, SLC22A6, RP11-30P6.1, RP11-496H1.1, TLL1, RP11-497H16.8, ST13P14, RYBP, CD200, FUNDC1, OR10D5P, HNRNPA1P30, CTD-2302A16.2, RP11-496I2.4, AC092421.1, OR9G1, RP11-38C17.1, RP11-61G24.1, COX6CP6, BSNDP3, RP11-360K13.2, SECISBP2, PAICSP7,
CTD-2542C24.9, WRNIP1, TRAPPC2, TEX47, ABRAXAS1, CYP4F9P, RP11-1081L13.3, TIAM2, ZNF726, EMC3-AS1, MTCL3, HMGB3P4, RP11-204M4.1, RP11-27I1.4, ITGA10, KRT18P13, ZNF90P3, SPMIP5, GPX6, DHX33, NOAZFP, RGS16, OR2AT2P, NAA10, PRMT8,
LRRC72, HSPE1-MOB4, GNB3, ZNF727, RAD1P2, SHQ1, CTD-2045M21.1, ZFP42, RP11-497H16.5, RP11-560O20.1, COP1, SH3BGR, NIPA2, ASPRV1, OR11H13P, AC079355.1, TMEM238, IARS2P1, MAGEL2, ZNF800, RP11-438P9.1, LMX1A, CDYL2, CCDC162P, RP13-130D24.1,
RPL32P31, SUMO2P3, ZNF718, DUSP28, RP11-539D10.2, KRT42P, FMO4, AOC4P, RP11-548K12.3, FRG1EP, RP11-315D13.1, RP11-111A24.2, APAF1, RP5-1047A19.6, TRIM77BP, CORO2B, AOX3P, AK3P5, GEMIN2, ZBTB8A, CCS, KNOP1, SP100, RP11-307A17.2, PRSS40A,
AL354828.2, AGPS-DT, TIMM8A, SEBOX, TMEM79, IARS2, PNPLA4, CA5A, AC010240.2, FRG2LP, SUMO1P2, RNF138, ATP8A2P2, RP3-412A9.12, CTD-2521M24.4, RPL9P31, AC006033.22, LINC00431, CLEC4C, KMT5B, CHRNB4, MIB1, GPR137B, AC005176.2, RP11-478C6.1,
RP11-467P22.5, CEP70, COL27A1, NFASC, SEC14L6, SPO11, ANKFN1, AC007237.2, GRIN2C, MIGA1, PSAT1P2, NALF1, MAPT, SCUBE2, AL355480.2, IGSF8, CDCA3, ZNF724, LSM3P4, UPB1, RP11-325O24.1, IL20RB, RHOT1P3, TEX11, PRORSD1P,
RP11-462B18.1, CARD6, H2ACP1, PIGL, CPT1C, RP11-15G8.1, HNRNPA1P57, TMEM213, LHX2, CTD-2083E4.5, FGF22, AP4S1, NLRP2B, CYCSP35, GSDMB, RP11-113C12.2, RP11-34P1.1, MOBP, YBX1P6, MRPL16, OR13G1, ZCCHC9, PRDM4, IFI27L2, RPSAP40,
GAPDHP24, RMDN2, MRPS31P5, MCM9, RP11-1042B17.2, ELF3, TP53TG3GP, MOCOS, TAF5, SLC46A3, RPL3P3, C9orf85, TRAPPC8, OCIAD2, ACOT12, TMEM239, INSYN1, NUDT2, ELAPOR2, RPL22P11, OLAH, DRAXIN, TSLIG3C, OR4A14P, DBNDD1,
FRMPD1, HTR1D, HRH1, TCERG1L, IVD, HNRNPA1P70, NECTIN4-AS1, RIT1, TSPAN10, HNRNPA1P27, RP11-378G13.2, KMT5C, NMRK1, RPL7L1P12, CNN1, GRIN2B, TGFBR1, RP11-463H24.1, ARL10, RPL7P26, LGI1, TSHZ1, GALR1, MOK, CLLU1

Transcription factor: ZNF879 (zinc finger protein 879)
